Organism: Caenorhabditis elegans
Source: WormEnrichr library Coexpression Predicted GO Biological Process 2018
Set type: genes predicted for the term from their co-expression with genes already linked to it

Genes (88):
prmt-9 pig-1 emb-5 ergo-1 nrde-3 dpl-1 hsr-9 toe-2 wdr-5.1 cyn-4 npp-8 cdk-1 sut-6 hcf-1 srrt-1 icp-1 rba-1 zen-4 tim-1 vrk-1 sdc-1 kle-2 skp-1 rpa-1 ung-1
npp-5 crn-1 tba-1 kbp-2 capg-2 npp-10 flh-1 efl-1 ran-1 hel-1 ani-1 prp-19 ari-1.2 mcm-10 rpa-2 T19H12.2 lin-65 scc-1 cyb-1 rfc-3 bub-3 mlh-1 mrg-1 nasp-2 cdl-1
act-2 plk-1 smg-4 set-1 zipt-2.4 fcp-1 slx-1 F56F11.4 isw-1 div-1 rnr-2 pcn-1 sas-6 mcm-7 lin-35 rnh-2 rnr-1 cyk-4 him-10 lex-1 mdf-2 ndc-80 mcm-4 pri-1 swsn-2.2
dsh-2 syf-3 lin-53 orc-5 fzy-1 spt-16 hcp-6 ctf-4 san-1 lin-54 dscc-1 ced-9 lmn-1

Set: DNA strand elongation involved in DNA replication (GO:0006271)
